microRNA set: response to transition metal nanoparticle (GO:1990267)
Species: Mus musculus
Database: miEAA, GO Annotations indirect mature

microRNAs (1):
- mmu-miR-340-5p
